# Small posterior fossa

Organism: Homo sapiens
Source: Human Phenotype Ontology gene annotations

Genes with this phenotype in their diseases (6):
- SOX3 (SRY-box transcription factor 3): X-linked intellectual disability with isolated growth hormone deficiency (ORPHA:67045, occasional)
- YWHAZ (tyrosine 3-monooxygenase/tryptophan 5-monooxygenase activation protein zeta): Popov-Chang syndrome (OMIM:618428, 4/4)
- TAF8 (TATA-box binding protein associated factor 8): neurodevelopmental disorder with severe motor impairment, absent language, cerebral hypomyelination, and brain atrophy (OMIM:619972, 1/1)
- DKK1 (dickkopf Wnt signaling pathway inhibitor 1): Arnold-Chiari malformation type I (ORPHA:268882, very frequent)
- MRE11 (MRE11 double strand break repair nuclease): Ataxia-telangiectasia-like disorder (ORPHA:251347, occasional)
- SKOR2 (SKI family transcriptional corepressor 2): Valence-Farazi cerebellar ataxia syndrome (OMIM:621386, 1/1)

Identifier: HP:0040010
Parent terms: is a Abnormal posterior cranial fossa morphology
